Relations of Homo sapiens PALLD in curated interaction databases, through Pathway Commons

PALLD interacts with AAR2 (BioGRID) [PMID 28515276]; ACOX1 (BioGRID) [PMID 22939629]; ACTB (BioGRID) [PMID 34079125]; ACTN1 (BioGRID/HPRD) [PMID 15147863, 16125169]; ACTN2 (HPRD) [PMID 10931874]; ARHGAP12 (BioGRID) [PMID 33961781]; BAG2 (BioGRID) [PMID 33961781]; BCHE (IntAct/BioGRID) [PMID 28514442, 33961781]; BRCA1 (BioGRID) [PMID 26831064]; BTRC (BioGRID) [PMID 33961781]; CCP110 (IntAct) [PMID 35709258]; CDC42 (BioGRID) [PMID 31478661]; CENPJ (IntAct/BioGRID) [PMID 26638075]; CEP128 (IntAct/BioGRID) [PMID 26638075]; CEP152 (IntAct/BioGRID) [PMID 26638075]; CEP162 (IntAct/BioGRID) [PMID 26638075]; CEP83 (IntAct/BioGRID) [PMID 26638075]; CFTR (IntAct) [PMID 29924966, 36012204]; CNTNAP3 (BioGRID) [PMID 33961781]; CNTROB (IntAct/BioGRID) [PMID 26638075]; CYLD (BioGRID) [PMID 31067453]; DCP1A (BioGRID) [PMID 29395067]; DDR1 (IntAct) [PMID 22057045]; DSTN (BioGRID) [PMID 22939629]; DYRK1A (BioGRID) [PMID 30979931].
PALLD interacts with EFTUD2 (BioGRID) [PMID 28515276]; ELAVL1 (BioGRID) [PMID 35831314]; EP300 (BioGRID) [PMID 33742100]; EZR (BioGRID/HPRD) [PMID 1159819, 11598191]; FBXW11 (BioGRID) [PMID 33961781]; FKBP5 (BioGRID) [PMID 35831314]; FLNA (IntAct/BioGRID) [PMID 26496610]; G3BP1 (BioGRID) [PMID 26777405]; GRN (IntAct) [PMID 26370502]; GRPEL1 (IntAct/BioGRID) [PMID 26186194, 28514442, 33961781]; GSK3A (BioGRID) [PMID 36779422]; GSK3B (BioGRID) [PMID 36779422]; H2BC9 (IntAct/BioGRID) [PMID 30021884]; HOMER1 (BioGRID) [PMID 33961781]; HOMER2 (IntAct/BioGRID) [PMID 32296183, 33961781]; HOMER3 (IntAct/BioGRID) [PMID 32296183, 33961781]; HSPA12A (BioGRID) [PMID 33961781]; HSPA1A (BioGRID) [PMID 32687490, 33961781]; HSPA1B (BioGRID) [PMID 32687490, 33961781]; HSPA2 (BioGRID) [PMID 33961781]; HSPA5 (IntAct/BioGRID) [PMID 26496610]; HSPA7 (BioGRID) [PMID 32687490, 33961781]; HSPB1 (BioGRID) [PMID 22939629]; IFITM3 (BioGRID) [PMID 34709727]; IGBP1 (BioGRID) [PMID 22939629].
PALLD interacts with IMPDH2 (BioGRID) [PMID 34079125]; ISG15 (BioGRID) [PMID 16009940]; ITGB5 (HPRD) [PMID 16355270]; KDR (IntAct/BioGRID) [PMID 26496610]; KIF14 (BioGRID) [PMID 31586073]; LIG4 (BioGRID) [PMID 22990118]; LLGL2 (IntAct/BioGRID) [PMID 26496610]; MAU2 (BioGRID) [PMID 31010829]; MCM2 (BioGRID) [PMID 25963833]; MIB1 (BioGRID) [PMID 31462741, 33961781]; MRPL39 (BioGRID) [PMID 33961781]; MTPN (BioGRID) [PMID 33961781]; MYC (BioGRID) [PMID 29467282]; MYH9 (IntAct/BioGRID) [PMID 26496610]; MYO19 (IntAct/BioGRID) [PMID 26496610]; MYO1C (IntAct/BioGRID) [PMID 26496610]; MYPN (BioGRID) [PMID 33961781]; NAA40 (BioGRID) [PMID 33916271]; NCKIPSD (IntAct/BioGRID) [PMID 17537434, 28514442, 33961781]; NDUFV1 (BioGRID) [PMID 22939629]; NIN (IntAct/BioGRID) [PMID 26638075]; NINL (IntAct/BioGRID) [PMID 26638075]; NTRK1 (BioGRID) [PMID 25921289]; NUDCD1 (IntAct) [PMID 29021621]; ODF2 (IntAct/BioGRID) [PMID 26638075].
PALLD interacts with OPTN (BioGRID) [PMID 33545068]; PAK3 (BioGRID) [PMID 36736316]; PDLIM3 (IntAct/BioGRID) [PMID 23414517]; PDLIM7 (IntAct/BioGRID) [PMID 26496610, 28514442]; PFN1 (BioGRID) [PMID 34079125]; PFN2 (IntAct/BioGRID) [PMID 28514442, 33961781]; PHKA1 (BioGRID) [PMID 22939629]; PIH1D1 (BioGRID) [PMID 28515276]; PLEKHA4 (BioGRID) [PMID 31091453]; PML (BioGRID) [PMID 34795231]; PRKN (BioGRID) [PMID 35256949, 35509820, 35987950]; SARS1 (BioGRID) [PMID 22939629]; SCLT1 (IntAct/BioGRID) [PMID 26638075]; SFN (IntAct/BioGRID) [PMID 36931259]; SIRT6 (BioGRID) [PMID 24169447]; SKA3 (IntAct/BioGRID) [PMID 26496610]; SORBS2 (IntAct/BioGRID) [PMID 16125169]; SRC (IntAct) [PMID 17537434]; SRPK2 (BioGRID) [PMID 26167880]; STAU1 (BioGRID) [PMID 36232890]; SUGT1 (BioGRID) [PMID 35831314]; SUMO2 (BioGRID) [PMID 32786267]; TES (BioGRID) [PMID 28378594]; TGOLN2 (BioGRID) [PMID 35696571]; TOLLIP (BioGRID) [PMID 33545068].
PALLD interacts with TP53 (BioGRID) [PMID 32807901]; TRIM25 (BioGRID) [PMID 29117863, 35831314]; TRIM37 (BioGRID) [PMID 32908313]; TRIM67 (BioGRID) [PMID 36215168]; TSG101 (BioGRID) [PMID 26344197]; VASP (BioGRID) [PMID 34079125]; VCP (BioGRID) [PMID 35562734]; VIRMA (BioGRID) [PMID 29507755]; WDFY2 (IntAct/BioGRID) [PMID 26186194, 28514442, 33961781]; WDR4 (BioGRID) [PMID 35831314]; WWP2 (BioGRID) [PMID 31048545]; YWHAH (IntAct/BioGRID) [PMID 36931259]; ZBTB1 (BioGRID) [PMID 33961781].